microRNA set: purine ribonucleoside salvage (GO:0006166)
Species: Homo sapiens
Database: miEAA, GO Annotations indirect mature

microRNAs (64):
hsa-miR-548ae-3p, hsa-miR-3666, hsa-miR-4671-3p, hsa-miR-375-3p, hsa-miR-130b-3p, hsa-miR-548au-5p, hsa-miR-103a-3p, hsa-miR-548ap-5p, hsa-miR-548ak, hsa-miR-548l, hsa-miR-548k, hsa-miR-548j-3p, hsa-miR-548a-5p, hsa-miR-548ay-5p, hsa-miR-548aj-3p, hsa-miR-548bb-5p, hsa-miR-9-3p, hsa-miR-548ah-3p, hsa-miR-548c-5p, hsa-miR-548am-3p, hsa-miR-577, hsa-miR-548aq-3p, hsa-miR-548x-3p, hsa-miR-5582-3p, hsa-miR-548ar-5p,
hsa-miR-301a-3p, hsa-miR-130a-3p, hsa-miR-548y, hsa-miR-124-3p, hsa-miR-548i, hsa-miR-107, hsa-miR-548w, hsa-miR-301b-3p, hsa-miR-548ab, hsa-miR-30c-5p, hsa-miR-576-5p, hsa-miR-8054, hsa-miR-548ae-5p, hsa-miR-548am-5p, hsa-miR-4282, hsa-miR-548h-5p, hsa-miR-4744, hsa-miR-4509, hsa-miR-651-5p, hsa-miR-34a-5p, hsa-miR-548aq-5p, hsa-miR-5000-5p, hsa-miR-4799-5p, hsa-miR-548av-5p, hsa-miR-548o-5p,
hsa-miR-548as-5p, hsa-miR-19a-3p, hsa-miR-454-3p, hsa-miR-19b-3p, hsa-miR-548j-5p, hsa-miR-4263, hsa-miR-548ad-5p, hsa-miR-4295, hsa-miR-548d-5p, hsa-miR-3613-3p, hsa-miR-559, hsa-miR-1-3p, hsa-miR-548b-5p, hsa-miR-193b-3p
